Organism: Homo sapiens
Source: Harmonizome dataset Pathway Commons Protein-Protein Interactions
Set type: interacting protein
Association: protein-protein associations from low-throughput or high-throughput protein-protein interaction data
Measurement: association by data aggregation

Genes (43):
- ADAM10 (ADAM metallopeptidase domain 10)
- ADAM17 (ADAM metallopeptidase domain 17)
- APH1A (aph-1A gamma-secretase subunit)
- APH1B (aph-1B gamma-secretase subunit)
- ATP2A1 (ATPase sarcoplasmic/endoplasmic reticulum Ca2+ transporting 1)
- ATP2A2 (ATPase sarcoplasmic/endoplasmic reticulum Ca2+ transporting 2)
- ATP2A3 (ATPase sarcoplasmic/endoplasmic reticulum Ca2+ transporting 3)
- B4GALT1 (beta-1,4-galactosyltransferase 1)
- CIRSR (corepressor of RBPJ and splicing regulator)
- DLL4 (delta like canonical Notch ligand 4)
- EGFL7 (EGF like domain multiple 7)
- ELOC (elongin C)
- FBXW7 (F-box and WD repeat domain containing 7)
- FURIN (furin, paired basic amino acid cleaving enzyme)
- LFNG (LFNG O-fucosylpeptide 3-beta-N-acetylglucosaminyltransferase)
- MAML1 (mastermind like transcriptional coactivator 1)
- MAML2 (mastermind like transcriptional coactivator 2)
- MAML3 (mastermind like transcriptional coactivator 3)
- MDM2 (MDM2 proto-oncogene)
- MFNG (MFNG O-fucosylpeptide 3-beta-N-acetylglucosaminyltransferase)
- NCOR2 (nuclear receptor corepressor 2)
- NCSTN (nicastrin)
- NRF1 (nuclear respiratory factor 1)
- NUMB (NUMB endocytic adaptor protein)
- POFUT1 (protein O-fucosyltransferase 1)
- POGLUT1 (protein O-glucosyltransferase 1)
- PSEN1 (presenilin 1)
- PSEN2 (presenilin 2)
- PSENEN (presenilin enhancer, gamma-secretase subunit)
- RAB6A (RAB6A, member RAS oncogene family)
- RBPJ (recombination signal binding protein for immunoglobulin kappa J region)
- RBPJL (recombination signal binding protein for immunoglobulin kappa J region like)
- RFNG (RFNG O-fucosylpeptide 3-beta-N-acetylglucosaminyltransferase)
- SEL1L (SEL1L adaptor subunit of SYVN1 ubiquitin ligase)
- SMAD2 (SMAD family member 2)
- SMAD3 (SMAD family member 3)
- SMAD4 (SMAD family member 4)
- ST3GAL3 (ST3 beta-galactoside alpha-2,3-sialyltransferase 3)
- ST3GAL4 (ST3 beta-galactoside alpha-2,3-sialyltransferase 4)
- ST3GAL6 (ST3 beta-galactoside alpha-2,3-sialyltransferase 6)
- TMED2 (transmembrane p24 trafficking protein 2)
- TP53 (tumor protein p53)
- UBC (ubiquitin C)

Set: NOTCH4
notch 4. This gene encodes a member of the Notch family. Members of this Type 1 transmembrane protein family share structural characteristics including an extracellular domain consisting of multiple epidermal growth factor-like (EGF) repeats, and an intracellular domain consisting of multiple, different domain types. Notch family members play a role in a variety of developmental processes by controlling cell fate decisions. The Notch signaling network is an evolutionarily conserved intercellular signaling pathway which regulates interactions between physically adjacent cells. In Drosophilia, notch interaction with its cell-bound ligands (delta, serrate) establishes an intercellular signaling pathway that plays a key role in development. Homologues of the notch-ligands have also been identified in human, but precise interactions between these ligands and the human notch homologues remain to be determined. This protein is cleaved in the trans-Golgi network, and presented on the cell surface as a heterodimer. This protein functions as a receptor for membrane bound ligands, and may play a role in vascular, renal and hepatic development. This gene may be associated with susceptibility to schizophrenia in a small portion of cases. An alternative splice variant has been described but its biological nature has not been determined. [provided by RefSeq, Jul 2008] (NCBI Entrez Gene Database, 4855)
Link: http://www.ncbi.nlm.nih.gov/gene/4855
